# DNA-binding transcription factor activity, RNA polymerase II-specific

Organism: Mus musculus
Source: Gene Ontology annotations
Aspect: molecular function
Evidence codes: IBA biological aspect of ancestor; IC inferred by curator; IDA direct assay; IEA electronic annotation; IGI genetic interaction; IMP mutant phenotype; ISO sequence orthology; ISS sequence or structural similarity; NAS non-traceable author statement; TAS traceable author statement

A DNA-binding transcription factor activity that modulates the transcription of specific gene sets transcribed by RNA polymerase II.

Genes annotated directly (158):
- Tcf15: enables, IDA PMID:15226298; IBA
- Snai3: enables, IDA PMID:16735694; IBA
- Nr1h2: enables, ISO; IEA
- Sall1 (spalt like transcription factor 1): enables, IDA PMID:21062744; IBA
- Zfp609: enables, IDA PMID:23076336
- Sox14: enables, IDA PMID:22344693
- Sry: enables, IDA PMID:22344693; ISO
- Crxos: enables, IDA PMID:20018908; IDA PMID:22608553; IDA PMID:19800316; IDA PMID:25817697; 1 more
- Mlxipl: enables, IDA (part of positive regulation of transcription by RNA polymerase II; occurs in nucleoplasm) PMID:18606808
- Gcm2: enables, ISS; IBA; ISO
- Tfap2a (transcription factor AP-2, alpha): enables, ISS; ISO
- Msx1: enables, IDA PMID:18285513; IEA; IBA
- Fev: enables, NAS PMID:25642596; IBA
- Spi1: enables, IDA PMID:15304486; IDA PMID:16735694; IBA
- Pou4f2: enables, IMP PMID:21875655; IEA; IBA; ISO
- Foxa3: enables, IC; IBA
- Hnf1b: enables, IDA PMID:20040500; IBA; ISO
- Irf2: enables, IDA PMID:2208287; IBA
- Stat1: enables, IDA PMID:11972023; IBA; ISO
- Foxk1: enables, IDA PMID:9271401; IBA; IEA
- Lef1: enables, IGI with Tle4 PMID:15729346; IGI with Ctnnb1 PMID:15729346; IGI with Pax3 PMID:15729346; IBA
- Foxp1: enables, IDA (has input Rag2) PMID:16819554; IGI with Ncor2 PMID:18347093
- Hnf4a: enables, IDA (occurs in intestine; has input Apob) PMID:10859308
- Tfap2c: enables, IDA (has input Fgg) PMID:8349681
- Nfatc2: enables, IDA (has input Hand2) PMID:24161931; IBA
- Pou3f3: enables, IEA; IBA; ISO PMID:9632656
- Bhlhe22: enables, IMP (has input Zbtb18) PMID:22284184; IMP (has input Bhlhe22) PMID:22284184; IMP (has input Cdh11) PMID:22284184; IBA
- Myf5: enables, TAS PMID:1846704; IBA
- Myod1: enables, TAS PMID:1846704; IBA
- Ddn: enables, ISO; IEA
- Rela: contributes to, TAS (part of regulation of transcription by RNA polymerase II; part of macrophage activation; part of cellular response to lipopolysaccharide; occurs in macrophage) PMID:29435413 | enables, IDA PMID:8289784; IBA; IEA; ISO
- Pax7: enables, IDA PMID:23070814; IEA; IBA
- Pitx2: enables, IDA PMID:21035439; IDA PMID:18458156; IEA; IBA; 1 more
- Mybl1: enables, IDA PMID:23523368; IBA
- Sp1: enables, IDA PMID:22331133; IBA; ISO
- Dach1: enables, IDA PMID:20869363; IBA
- Egr2: enables, IDA PMID:31852952; ISS; IBA; IEA; 1 more
- Nkx2-5: enables, IDA PMID:21379568; IEA; IBA
- Myrf: enables, IDA (has input Cspg4; has input Pdgfra) PMID:31828317
- Pax3: enables, IDA (has input Dct) PMID:15729346; IGI with Tle4 PMID:15729346; IGI with Ctnnb1 PMID:15729346; IGI with Lef1 PMID:15729346; 2 more
- Zglp1: enables, IDA PMID:32054698; IBA
- Obox5: enables, IMP PMID:37459895; IEA; IBA
- Pou1f1: enables, IEA; ISS; IBA; ISO
- Pknox2: enables, IC; IEA
- Fam170a: enables, IMP PMID:39868537
- Foxi3: enables, IMP PMID:26550799; IDA PMID:30467319; ISO
- Smad1: enables, IDA (part of BMP signaling pathway; occurs in mesenchymal cell; occurs in nucleus) PMID:21976273; IBA; IEA; ISO
- Sox17: enables, IDA PMID:15220343; IDA PMID:22344693; IEA
- Obox3: enables, IMP PMID:37459895; IEA; IBA
- Gcm1: enables, IBA; IEA; ISO; ISO PMID:27917469
- Usf1: contributes to, IEA | enables, IBA; IEA; ISO
- Pou4f1: enables, IDA PMID:20096094; IEA; IBA; ISO
- Mitf: enables, IDA (has input Dct) PMID:15729346; IMP PMID:23207919; IBA
- Atf2: enables, IDA (has input Cpt1a; part of intracellular glucose homeostasis; occurs in nucleus) PMID:41570820; IBA; IEA; ISO
- Pax6: enables, IDA PMID:16407227; IDA PMID:20592023; IEA; IBA; 1 more
- Sox5 (SRY (sex determining region Y)-box 5): enables, IDA PMID:22344693; IBA
- Foxp3: enables, IDA (occurs in CD4-positive, alpha-beta T cell; has input Ifng) PMID:17028180
- Bhlhe40: enables, IDA PMID:15147242; IBA; IEA; ISO
- Nkx2-1: enables, IDA (has input Nes) PMID:18033672; IDA PMID:7896788; IEA; IBA
- Lmx1b: enables, IDA (has input Wnt1; has input Pitx3; has input Nr4a2; has input Lmx1a; has input Msx1) PMID:19951692; IEA; IBA
- Hand2 (heart and neural crest derivatives expressed 2): enables, ISS; IBA; ISO; IEA
- Myf6: enables, TAS PMID:1846704; IBA
- Irf3: enables, IMP PMID:27129230; IDA PMID:30842237; IDA PMID:39719712; IBA; 2 more
- Tcf4: enables, IDA PMID:8978694; IBA
- Tbx20: enables, IDA PMID:14550786; IBA; IEA; ISO
- Obox7: enables, IMP PMID:37459895; IEA; IBA
- Six3 (sine oculis-related homeobox 3): enables, IDA PMID:12569128; IDA (has input Pax6) PMID:17066077; IDA (has input Sox2) PMID:17066077; IBA
- Usf2: contributes to, ISO | enables, IBA; IEA; ISO
- Sox9: enables, IDA PMID:17525254; IDA PMID:22344693; IBA; IEA; 1 more
- Arx: enables, IMP PMID:14561778; IEA; IBA; ISO PMID:23246292
- Cebpa: enables, IDA (occurs in intestine; has input Apob) PMID:10859308; IBA
- Rorb: enables, IDA PMID:23652001
- Foxc2: enables, IGI with Foxc1 (has input Dll4) PMID:16678147; IBA
- Prox1: enables, IDA (occurs in endothelial cell of lymphatic vessel; occurs in lymphatic vessel endothelium; has input Fgfr3) PMID:16291864; IDA PMID:19091769; IBA
- Myc: enables, ISS; IBA; ISO
- Pou3f1: enables, IEA; IBA; ISO PMID:9632656
- Pdx1: contributes to, ISO; IEA | enables, IEA; IBA; ISO
- Mef2a: enables, IDA PMID:21379568; IBA; ISO; IEA
- Myog: enables, TAS PMID:1846704; IBA
- Sox2: enables, IDA PMID:22344693
- Meis1: enables, IDA PMID:10373562; IEA
- Fosl2: contributes to, IEA; ISO | enables, IBA
- Srebf1: enables, IDA PMID:22331133; IMP PMID:21531336; IDA PMID:8833906; IDA PMID:9062341; 3 more
- T: enables, IDA PMID:7588606; IBA; ISO
- Gata4: enables, IDA PMID:12845333; IDA PMID:16603706; IDA PMID:17548362; IDA PMID:17975667; 5 more
- Hif1a: contributes to, ISO | enables, IDA (occurs in podocyte) PMID:24030251; IDA (part of negative regulation of reactive oxygen species biosynthetic process; has input Coxfa4l2) PMID:37558878; IBA; IEA; 1 more
- Rora: enables, IDA PMID:18164222
- Ahr: enables, IDA PMID:18223155
- Tal1: enables, IDA (occurs in primitive red blood cell; has input Tal1) PMID:18550854; IDA PMID:18550854; IEA; IBA
- Runx3 (runt related transcription factor 3): enables, IDA PMID:17352693; IBA
- Obox1: enables, IMP PMID:37459895; IEA; IBA
- Gata1: enables, IDA PMID:8524811; IBA; IEA
- Sox10 (SRY (sex determining region Y)-box 10): enables, IDA (has input Dct) PMID:15729346; IDA PMID:21610032; IBA
- Grhl3: enables, IDA (has input Arhgef19) PMID:20643356
- Tcf3: enables, IDA (part of positive regulation of transcription by RNA polymerase II) PMID:12200424; IDA PMID:15226298; IDA (part of positive regulation of transcription by RNA polymerase II) PMID:30541061; IBA
- Snai2 (snail family zinc finger 2): enables, IDA PMID:18223155; IBA
- Mkx: enables, IDA PMID:19235719; IEA; IBA
- Tfe3: enables, IEA; ISS; IBA; ISO
- Atf1: enables, IBA; ISO; IEA
- Pbx1: enables, IDA PMID:32190943; IEA
- Creb1: enables, IBA; ISO; IEA
- Foxa2: enables, IDA (occurs in intestine; has input Apob) PMID:10859308; IDA (has input Pdx1) PMID:14701942; IBA
- Klf5: enables, IDA PMID:27743478; IGI with Myod1 PMID:27743478; IGI with Myod1, Mef2a PMID:27743478; IGI with Mef2a PMID:27743478; 1 more
- Gata6: enables, IDA PMID:8660897; IBA; IEA; ISO
- Cebpb: contributes to, IDA (occurs in vascular associated smooth muscle cell; has input Slc20a1) PMID:27812542; IDA (occurs in vascular associated smooth muscle cell; has input Slc20a2) PMID:27812542 | enables, IDA PMID:19641492; IDA (occurs in fibroblast of cardiac tissue; has input Ptk2) PMID:25472717; IBA
- Nfatc1: enables, IDA PMID:15304486; IBA
- Tfap2d: enables, IDA PMID:21858141; IMP PMID:21858141
- Mef2c: enables, IDA (has input Dlx5) PMID:17420000; IDA (has input Dlx6) PMID:17420000; IDA (has input Mir133a-1) PMID:18093911; IDA (has input Mir1a-2) PMID:18093911; 4 more
- Jun: contributes to, ISO | enables, IBA; IEA; ISO
- Atf4: contributes to, IDA (has input Slc20a1) PMID:27812542; IDA (occurs in vascular associated smooth muscle cell; has input Slc20a2) PMID:27812542 | enables, IEA; ISO
- Tead2: enables, IDA (occurs in migratory neural crest cell; has input Pax3) PMID:14736747; IDA PMID:21385842; IBA
- Clock: enables, IDA PMID:15147242; IEA; IBA
- Thra: enables, ISO; IEA
- Pax2: enables, IDA PMID:11731455; IBA
- Prdm12: enables, IMP PMID:34961757
- Pcbp1 (poly(rC) binding protein 1): enables, IDA PMID:15836633
- Bhlhe41: enables, IDA PMID:12397359; IDA PMID:15147242; IBA
- Hes1: enables, IDA PMID:15870295; IBA
- Bmal1: enables, IDA PMID:15147242; IBA
- Nkx3-1 (NK3 homeobox 1): enables, IEA; ISS; IBA
- Foxo6: enables, IDA PMID:23222102; IBA
- Sox4: enables, IDA PMID:22344693; IEA
- Gata5: enables, IDA (has input Nos3; occurs in embryo; occurs in outflow tract) PMID:21633169; IDA PMID:9119112; IEA; IBA
- Rorc (RAR-related orphan receptor gamma): enables, IDA PMID:18164222
- Foxc1: enables, IDA (has input Dll4) PMID:16678147; IBA
- Gsx2: enables, IEA; ISS; IBA; ISO
- Nfatc4: enables, IDA (occurs in fibroblast; has input Tnf) PMID:17242187; IBA
- Esrrb: enables, IMP PMID:27723719; ISS; ISO
- Gli1: enables, IDA PMID:17442700; IBA
- Pou5f1 (POU domain, class 5, transcription factor 1): enables, IDA PMID:15047715; IDA PMID:22344693; IMP PMID:29153991; IEA; 1 more
- Dlx1: enables, IC; IDA PMID:22920256; IEA; IBA
- Spz1: enables, IDA (part of positive regulation of transcription by RNA polymerase II) PMID:30541061
- Arnt: contributes to, IEA; ISO | enables, IBA
- Sox8: enables, IDA PMID:22344693; IBA
- Sox18: enables, IDA PMID:22344693; IEA
- Hey1: enables, IDA PMID:21290414; IBA; ISO
- Olig2 (oligodendrocyte transcription factor 2): enables, IDA (has input Mnx1) PMID:15655114; IBA
- Sox7 (SRY (sex determining region Y)-box 7): enables, IDA PMID:15220343; IEA
- Stat3: enables, IDA PMID:15096606; IDA (part of negative regulation of cytokine production involved in inflammatory response; occurs in macrophage; occurs in cytoplasm) PMID:16025117; IDA PMID:26026268; IDA (part of phosphatidylinositol 3-kinase/protein kinase B signal transduction; part of negative regulation of inflammatory response to wounding; occurs in keratinocyte; occurs in nucleus; has input Ptpn6) PMID:27830702; 2 more
- Xbp1: enables, IDA (has input Ufm1) PMID:23152784; IDA (part of endoplasmic reticulum unfolded protein response) PMID:20408817; IDA (part of positive regulation of cytokine production involved in inflammatory response) PMID:37558878; IBA
- Irf5: enables, IDA PMID:15665823; IDA PMID:25326420; IBA; IEA; 1 more
- Irf1: enables, IDA PMID:2208287; IDA (has input Gbp2; has input Gbp5; part of defense response to bacterium) PMID:25774715; IDA (has input Gm12250; part of defense response to bacterium) PMID:27693356; IMP PMID:30635240; 1 more
- Gata3: enables, IEA; ISS; IBA
- Klf4: enables, IDA PMID:28262547; IBA
- Foxn4: enables, IDA PMID:23652001
- Sox15: enables, IDA PMID:22344693
- Rpf2: enables, ISS
- Npas4: enables, IMP PMID:18815592; IMP PMID:22194569; IMP PMID:24855953; IBA; 2 more
- Mafb: enables, IBA; ISO; IEA
- Adnp: enables, IDA PMID:17222401
- Tfap2b: enables, IDA (has input Bmp4; has input Bmp2) PMID:21829553; IEA
- Zfp91: enables, ISS; IEA; ISO
- Pknox1: enables, IDA PMID:10373562; IEA
- Sox11: enables, IEA; ISO PMID:9632656
- Maz: enables, IDA (occurs in cell of skeletal muscle; has input Six4) PMID:18710939; IDA (occurs in cell of skeletal muscle; has input Ckm) PMID:18710939; IBA; IEA; 1 more
- Tstd1 (thiosulfate sulfurtransferase (rhodanese)-like domain containing 1): contributes to, ISO
- Srf: enables, IDA PMID:21379568; IEA; IBA
- Irf7 (interferon regulatory factor 7): enables, IDA (part of positive regulation of type I interferon production) PMID:22095711; IDA PMID:23042151; IMP PMID:27129230; IBA; 2 more

Genes annotated directly: enables, IBA (567):
2610008E11Rik, 4930522L14Rik, A430033K04Rik, Ascl1, Ascl2, Ascl3, Ascl4, Ascl5, Atf3, Atf6, Atf6b, Atf7, Atmin, Atoh1, Atoh7, AU041133, B020011L13Rik, Bach1, Bach2, Batf, Batf2, Batf3, Bbx, BC024063, Bhlha15,
Bhlha9, Bhlhe23, Carf, Casz1, Cc2d1a, Cc2d1b, Cdc5l, Cdc5lrt8, Cdc5lrt9, Cebpd, Cebpe, Cebpg, Cic, Creb3l1, Creb3l2, Creb3l3, Creb3l4, Creb5, Crebrf, Crem, Csrnp1, Csrnp2, Csrnp3, Dach2, Dbp,
Deaf1, Dmrt1, Dmrt2, Dmrt3, Dmrta1, Dmrta2, Dmrtb1, Dmtf1, Duxf1, Duxf3, E2f2, E2f3, E2f4, E2f5, E2f6, E2f7, E2f8, Ebf1, Ebf2, Ebf3, Egr1, Egr3, Egr4, Ehf, Elf1,
Elf3, Elf4, Elf5, Elk3, Elk4, Eomes, Epas1, Erf, Erfl, Erg, Ets2, Etv1, Etv2, Etv3, Etv3l, Etv4, Etv5, Ferd3l, Fezf2, Figla, Fli1, Fos, Fosb, Fosl1, Foxa1,
Foxb1, Foxb2, Foxd1, Foxd2, Foxd3, Foxd4, Foxe3, Foxf1, Foxf2, Foxi1, Foxi2, Foxj1, Foxj2, Foxj3, Foxl1, Foxl2, Foxl3, Foxn1, Foxo1, Foxo3, Foxo4, Foxq1, Foxs1, Gabpa, Gatad2a,
Gatad2b, Gli2, Gli3, Glis1, Glis2, Glis3, Gm10033, Gm10778, Gm12258, Gm14322, Gm14325, Gm14399, Gm14401, Gm14403, Gm14418, Gm14443, Gm14444, Gm15446, Gm17655, Gm19965, Gm32687, Gm35315, Gm3604, Gm45871, Gm4924,
Gm5141, Gm6871, Gm7072, Hbp1, Hdx, Helt, Hes2, Hes3, Hes5, Hes6, Hes7, Hic1, Hic2, Hivep1, Hivep2, Hivep3, Hlf, Hnf1a, Homez, Irf4, Irf6, Irf8, Irf9, Jdp2, Junb,
Jund, Klf1, Klf10, Klf12, Klf13, Klf14, Klf15, Klf16, Klf17, Klf3, Klf6, Klf8, Klf9, Lbx2, Lrrfip1, Mafa, Maff, Mafg, Mafk, Mef2b, Mesp1, Mesp2, Mga, Mnt, Msc,
Msgn1, Mxd1, Mxd3, Mxd4, Mxi1, Myb, Mybl2, Mycl, Mycn, Mycs, Mypop, Nacc1, Nacc2, Neurod1, Neurod2, Neurod4, Neurod6, Neurog1, Neurog2, Neurog3, Nfat5, Nfatc3, Nfe2, Nfe2l1, Nfe2l2,
Nfe2l3, Nfia, Nfic, Nfix, Nfkb2, Nfx1, Nfxl1, Nfya, Nfyb, Nfyc, Nobox, Noto, Npas1, Npas3, Nr4a2, Nr4a3, Nrf1, Nrl, Obox2, Obox8, Olig1, Olig3, Onecut2, Onecut3, Osr1,
Osr2, Ovol1, Ovol2, Ovol3, Pax1, Pax5, Pax8, Pax9, Peg3, Plag1, Platr25, Pou5f2, Pou6f1, Pou6f2, Prdm2, Prdm4, Prdm5, Prox2, Ptf1a, Pura, Purb, Purg, Rbak, Rbpj, Rbpjl,
Rel, Relb, Rex2, Rfx1, Rfx2, Rfx3, Rfx4, Rfx5, Rfx6, Rfx7, Rfx8, Rlf, Runx1, Runx2, Sall2, Sall3, Sall4, Satb1, Satb2, Scrt1, Scrt2, Scx, Sim1, Sim2, Six6,
Ski, Skil, Skor1, Skor2, Smad2, Smad4, Smad5, Smad9, Sohlh1, Sohlh2, Sox13, Sox30, Sox6, Sp110, Sp140l1, Sp2, Sp3, Sp4, Sp5, Sp6, Sp7, Sp8, Sp9, Spdef, Spib,
Spic, Stat4, Stat5a, Stat5b, Tbr1, Tbx1, Tbx10, Tbx15, Tbx18, Tbx19, Tbx2, Tbx22, Tbx3, Tbx4, Tbx6, Tcf12, Tcf21, Tcf23, Tcf24, Tcf7, Tcf7l1, Tead3, Tead4, Tef, Tfdp1,
Tfdp2, Tfeb, Tfec, Trp63, Tshz1, Tshz2, Tshz3, Twist2, Wiz, Wt1, Yy2, Zbtb11, Zbtb17, Zbtb18, Zbtb22, Zbtb3, Zbtb4, Zbtb41, Zbtb42, Zbtb43, Zbtb47, Zbtb48, Zbtb7a, Zbtb7b, Zbtb7c,
Zbtb8a, Zbtb8b, Zbtb9, Zeb1, Zfat, Zfp1, Zfp1004, Zfp1007, Zfp1010, Zfp105, Zfp110, Zfp12, Zfp120, Zfp128, Zfp13, Zfp14, Zfp141, Zfp143, Zfp146, Zfp160, Zfp169, Zfp182, Zfp184, Zfp213, Zfp219,
Zfp236, Zfp239, Zfp24, Zfp260, Zfp263, Zfp266, Zfp275, Zfp28, Zfp280c, Zfp280d, Zfp287, Zfp292, Zfp30, Zfp316, Zfp322a, Zfp329, Zfp334, Zfp345, Zfp352, Zfp354a, Zfp354b, Zfp354c, Zfp367, Zfp369, Zfp37,
Zfp383, Zfp384, Zfp386, Zfp39, Zfp41, Zfp418, Zfp42, Zfp423, Zfp426, Zfp433, Zfp442, Zfp451, Zfp46, Zfp472, Zfp493, Zfp507, Zfp513, Zfp516, Zfp518a, Zfp518b, Zfp523, Zfp534, Zfp536, Zfp54, Zfp551,
Zfp558, Zfp563, Zfp568, Zfp575, Zfp58, Zfp582, Zfp583, Zfp59, Zfp597, Zfp599, Zfp607b, Zfp612, Zfp616, Zfp626, Zfp637, Zfp641, Zfp647, Zfp648, Zfp654, Zfp655, Zfp664, Zfp668, Zfp672, Zfp689, Zfp69,
Zfp707, Zfp708, Zfp712, Zfp715, Zfp74, Zfp747l1, Zfp758, Zfp764, Zfp764l1, Zfp768, Zfp775, Zfp784, Zfp787, Zfp809, Zfp81, Zfp811, Zfp82, Zfp820, Zfp825, Zfp846, Zfp850, Zfp867, Zfp871, Zfp873, Zfp879,
Zfp882, Zfp90, Zfp92, Zfp931, Zfp932, Zfp934, Zfp937, Zfp938, Zfp942, Zfp944, Zfp946, Zfp949, Zfp950, Zfp951, Zfp952, Zfp955b, Zfp960, Zfp961, Zfp963, Zfp97, Zfp971, Zfp976, Zfp977, Zfp979, Zfp980,
Zfp981, Zfp982, Zfp983, Zfp984, Zfp985, Zfp988, Zfp989, Zfp990, Zfp992, Zfp994, Zfp995, Zfp998, Zfy1, Zhx1, Zhx2, Zhx3, Zic1, Zic2, Zic3, Zic4, Zic5, Zik1, Zkscan1, Zkscan14, Zkscan16,
Zkscan17, Zkscan2, Zkscan3, Zkscan4, Zkscan5, Zkscan6, Zkscan7, Zscan10, Zscan12, Zscan20, Zscan21, Zscan26, Zscan4b, Zscan4c, Zscan4d, Zscan4e, Zscan4f

Genes annotated directly: enables, IEA; IBA (134):
Alx3, Barhl1, Barhl2, Barx1, Barx2, Bsx, Crx, Cux1, Cux2, Dlx2, Dlx3, Dlx4, Dlx5, Dlx6, Dmbx1, Drgx, Emx1, Emx2, En1, En2, Evx1, Evx2, Gbx1, Gbx2, Gsc,
Gsc2, Gsx1, Hmx1, Hmx2, Hmx3, Hoxa1, Hoxa10, Hoxa11, Hoxa13, Hoxa2, Hoxa3, Hoxa4, Hoxa5, Hoxa6, Hoxa7, Hoxb1, Hoxb13, Hoxb2, Hoxb3, Hoxb4, Hoxb5, Hoxb6, Hoxb7, Hoxb8, Hoxc10,
Hoxc11, Hoxc13, Hoxc4, Hoxc5, Hoxc6, Hoxc8, Hoxd1, Hoxd10, Hoxd11, Hoxd13, Hoxd3, Hoxd4, Hoxd8, Irx1, Irx2, Irx3, Irx4, Irx5, Irx6, Isl1, Isl2, Isx, Lbx1, Lhx1, Lhx2,
Lhx3, Lhx4, Lhx5, Lhx6, Lhx8, Lhx9, Lmx1a, Lyl1, Meox1, Meox2, Mixl1, Msx3, Nanog, Nhlh1, Nhlh2, Nkx1-1, Nkx1-2, Nkx2-2, Nkx2-3, Nkx2-4, Nkx2-6, Nkx2-9, Nkx3-2, Nkx6-1, Nkx6-2,
Nkx6-3, Npas2, Obox6, Otx1, Otx2, Pax4, Phox2a, Phox2b, Pitx1, Pitx3, Pou2f2, Pou2f3, Pou3f2, Pou3f4, Pou4f3, Prop1, Prrx1, Prrx2, Rax, Rhox13, Shox2, Six1, Six2, Six4, Six5,
Tal2, Tlx1, Tlx2, Tlx3, Vax1, Vax2, Zfhx2, Zfhx3, Zfhx4

Genes annotated directly: enables, ISS; IBA; IEA; ISO (8):
Tbx5, Elk1, E2f1, Hif3a, Foxe1, Trp73, Stat6, Nfib

Genes annotated directly: enables, IBA; ISO (8):
- Creb3 (cAMP responsive element binding protein 3)
- Ets1 (Ets proto-oncogene 1, transcription factor)
- Maf (MAF bZIP transcription factor)
- Mef2d (myocyte enhancer factor 2D)
- Onecut1 (one cut domain, family member 1)
- Stat2 (signal transducer and activator of transcription 2)
- Tcf7l2 (transcription factor 7 like 2, T cell specific, HMG box)
- Tead1 (TEA domain family member 1)

Genes annotated directly: enables, IEA (36):
Alx1, Alx4, Cdx1, Cdx2, Cdx4, Dbx1, Dbx2, Esx1, Gm9376, Hesx1, Hhex, Hlx, Hoxa9, Hoxb9, Hoxc12, Hoxc9, Hoxd12, Hoxd9, L3mbtl1, Max, Meis2, Meis3, Mnx1, Nr1h3, Nr1h5,
Nr2e1, Otp, Pbx2, Pbx3, Ppara, Ppard, Sox12, Thrb, Uncx, Vsx1, Vsx2

Genes annotated directly: enables, IEA; IBA; ISO (4):
- Gata2 (GATA binding protein 2)
- Msx2 (msh homeobox 2)
- Pou2f1 (POU domain, class 2, transcription factor 1)
- Twist1 (twist basic helix-loop-helix transcription factor 1)

Genes annotated directly: enables, ISO (5):
- Csprs (component of Sp100-rs)
- Gmeb2 (glucocorticoid modulatory element binding protein 2)
- Nr1h4 (nuclear receptor subfamily 1, group H, member 4)
- Sp100 (nuclear antigen Sp100)
- Tfap4 (transcription factor AP4)

Genes annotated directly: enables, IBA; IEA; ISO (16):
Ebf4, Klf11, Elf2, Heyl, Nr4a1, Trp53, Hand1, Hey2, Srebf2, Klf7, Nfkb1, Smad3, Bmal2, Yy1, Klf2, Arnt2

Genes annotated directly: enables, IBA; IEA (10):
Myt1l, Zeb2, St18, Vezf1, Zfp644, Hinfp, Foxk2, Tbx21, Etv6, Myt1

Genes annotated directly: enables, IEA; ISO (5):
Arid3c, Hsf1, Hsf4, Nr5a1, Zfp579

Shown not to apply (3):
- Dmrtc1a (DMRT-like family C1a): enables, IBA
- Dmrtc2 (doublesex and mab-3 related transcription factor like family C2): enables, IBA
- Pasd1 (PAS domain containing repressor 1): enables, IBA

Complexes and other annotated entities (12):
- RXRalpha-RXRalpha retinoic acid receptor complex: enables, IDA PMID:1312497
- RXRalpha-RARalpha-NCOA2 retinoic acid receptor complex: enables, NAS PMID:9430642
- CLOCK-BMAL2 transcription complex: enables, IDA PMID:25961797
- NKX2-5 homodimer complex: enables, IDA PMID:16510504
- bZIP transcription factor complex, Atf4-Creb1: enables, IDA PMID:12871976
- bZIP transcription factor complex, Atf1-Atf4: enables, IDA PMID:12871976
- RXRbeta-LXRalpha nuclear hormone receptor complex: enables, ISS
- RXRalpha-LXRbeta nuclear hormone receptor complex: enables, ISS
- RXRbeta-VDR nuclear hormone receptor complex: enables, ISS
- RXRbeta-LXRbeta nuclear hormone receptor complex: enables, ISS
- RXRalpha-TRalpha nuclear hormone receptor complex: enables, IDA PMID:8910441
- E2F2-DP1 transcription factor complex: enables, ISS

Further genes annotated to more specific terms (194):
Zfp750, Grhl1, Insm2, Zbtb35, Plagl2, Nr3c2, Hsf2, Gzf1, Hdac5, Snai1, Eno1, Duxf4, Mlxip, Zfp276, Ikzf3, Myef2, Ctcfl, Zbtb46, Zbtb16, Zfp652, Pbx4, Zbtb2, Zfp580, Zfp217, Gfi1b,
Zfp512b, Atf5, Zbtb24, Zbtb10, Gm17067, Mecom, Samd7, Zfp395, Mzf1, Paqr7, Fezf1, Nr6a1, Rhox3f, Kmt2d, Gfi1, Gmeb1, Rxrb, Zfp692, Zfp1006, Plscr1, Hdgf, Zfp628, Rhox3c, Nfil3, Zbed6,
Hnf4g, Zfp9, Zbtb6, Bcl6b, Gper1, Ahrr, P2rx2, Zbtb12, Bcl6, Repin1, Zc3h8, Rhox2h, Rfxank, Nr2f6, Zbtb49, Rhox5, Zbtb21, Mynn, Ar, Tox4, Ikzf5, Zgpat, Zbtb25, Zfp212, Mlx,
Ubp1, Pde3a, Foxp4, Sox3, Gtf2i, Zfp930, Ctcf, Prdm16, Ylpm1, Nr2f1, Tfcp2l1, Mtf1, Zfp978, Zfp800, Prdm14, Rxrg, Bcl11a, Kcnip3, Pgr, Rarb, Esr2, Nr2c1, Foxh1, Zfp3, Foxg1,
Rhox2d, Vdr, Or51e2, Rhox3h, Rxra, Tgif2, Trps1, Gm21411, Cdkn2a, Zfp273, Nr1i2, Litaf, Gtf2ird1, Zbtb32, Plscr1l1, Nr3c1, E4f1, Zc3h6, Rara, Ifrd1, Rhox2f, Zfp738, Rhox1, Nr1d1, Zbtb14,
Ddit3, Zbtb34, Rest, Insm1, Esrra, Plagl1, Nr2e3, Rhox7b, Nr2c2, Zbed4, Zscan2, Thap1, Zfp358, Nr1d2, Samd11, Thap11, Plscr2, Zbtb20, Bcl11b, Zfp688, Tfap2e, Zfx, Esrrg, Zbtb1, Nkrf,
Zfp746, Tfcp2, Zfp382, Tcfl5, Rreb1, Zfp281, Zbtb33, Zfp729a, Foxp2, Aebp1, Paqr8, Ncoa3, Rps3, Foxr1, Pparg, Nr1i3, Sox21, Tgif1, Rhox2c, Rfxap, Usf3, Nr5a2, Rhox2g, Rhox2b, Zbtb45,
Zfp993, Patz1, Rhox7a, Zfp148, Rarg, Esr1, Zfp57, Zfp202, Abhd2, Zfp658, Zfp639, Zbtb5, Nr2f2, Prdm1, Grhl2, Zc3h4, Sox1, Zfp112, 5730507C01Rik

Identifier: GO:0000981
Synonyms: RNA polymerase II transcription factor activity, sequence-specific DNA binding; RNA polymerase II transcription factor activity, sequence-specific transcription regulatory region DNA binding; sequence-specific DNA binding RNA polymerase II transcription factor activity
Parent terms: is a DNA-binding transcription factor activity
Child terms with annotated genes: DNA-binding transcription repressor activity, RNA polymerase II-specific (301); DNA-binding transcription activator activity, RNA polymerase II-specific (496); nuclear receptor activity (60)
